microRNA set: negative regulation of protein kinase activity
Species: Mus musculus
Database: miEAA, miRPathDB GO Biological process mature

microRNAs (3):
mmu-miR-1a-3p, mmu-miR-206-3p, mmu-miR-222-3p
